Organism: Homo sapiens
Source: Enrichr library Rare Diseases GeneRIF ARCHS4 Predictions
Set type: genes associated with a disease
Resource: https://www.ncbi.nlm.nih.gov/gene/about-generif

Genes (200):
ABCC1, ABL1, ACTN1, ADAM33, ADAMTS2, ADGRA2, AEBP1, AKT1, AKT1S1, ANGPTL2, ANKRD52, AP3D1, ARHGAP31, ARHGEF11, ARHGEF17, ARHGEF2, ATN1, BLTP2, C1R, CAPNS1, CAVIN1, CD248, CD276, CD81, CDC42BPB,
CENPB, CHPF2, CIC, CKAP4, CLCN7, CLIC4, CNOT12, COL12A1, COL16A1, COL4A2, COL5A1, COL6A1, COL6A2, COL6A3, CRTAP, CSPG4, CTDSP2, CTHRC1, CYB5R3, CYFIP1, CYTH3, DAPK3, DDR2, DVL3, ECE1,
EFEMP2, EHD2, EIF4G1, EMILIN1, ENG, EPAS1, EPB41L2, ERF, EVA1B, EVC, FAM20C, FBLN2, FBLN5, FBN1, FKBP10, FLII, FLNA, FSTL1, GAA, GALNT2, GANAB, GAS6, GNAI2, H6PD, HDAC7,
HDLBP, HEG1, HNRNPUL1, HSPG2, HTRA1, IGFBP4, INF2, INPPL1, ITGB5, JCAD, KANK2, KIRREL1, LAMA4, LAMB1, LAMB2, LAMC1, LAMP1, LMNA, LOXL1, LOXL2, LRP1, LRP10, LTBP2, LZTS2, MAP3K6,
MAPKAPK2, MARVELD1, MFGE8, MGAT1, MMP14, MMP2, MRC2, MRGPRF, MXRA8, MYH9, MYL9, MYO1C, MYO9B, NACC1, NAGLU, NBL1, NCOR2, NDST1, NFE2L1, NIBAN2, NID1, NOTCH2, NUCB1, PALM2AKAP2, PARVA,
PCOLCE, PDGFRB, PHLDB1, PHRF1, PIP5K1C, PLEKHM2, PLOD1, PLOD3, PLXNB2, PLXND1, PNPLA6, PPP1R12C, PRKACA, PRRC2A, PRRX1, PTK7, PXDC1, PXDN, RAB35, RAB3IL1, RAB5C, RAPGEF1, RCN3, RPS6KA2, RRAS,
RRBP1, SBNO2, SCAF1, SCARF2, SDF4, SEC61A1, SELENON, SEPTIN9, SERPINH1, SH3PXD2A, SH3PXD2B, SHC1, SKI, SLC12A4, SLC38A10, SLC39A13, SLC39A7, SLC4A2, SNX33, SNX9, SORBS3, SPARC, SRPX, SUPT6H, SYDE1,
SZRD1, TAOK2, TBC1D2B, TFE3, TIMP2, TLN1, TMEM184B, TNS3, TPM4, TRAM2, TRIO, TRIOBP, TSPAN4, TTYH3, TWIST2, UBTD1, UPF1, VASN, VIM, WDR1, WDR81, ZC3H7B, ZCCHC24, ZDHHC5, ZYX

Set: Dermatofibrosarcoma protuberans
